Organism: Homo sapiens
Source: Alliance of Genome Resources disease annotations
Evidence codes: IAGP association of genotype and phenotype; IDA direct assay; IEP expression pattern

Associated genes (13):
- SERPINF1 (serpin family F member 1): implicated, IDA PMID:21139695 | marker, IEP PMID:20714746
- CCL2 (C-C motif chemokine ligand 2): marker, IEP PMID:19118698; IEP PMID:22066978; IEP PMID:35799735
- FLT1 (fms related receptor tyrosine kinase 1): marker, IEP PMID:24894397
- IL6 (interleukin 6): marker, IEP PMID:22066978; IEP PMID:35799735
- HIF1A (hypoxia inducible factor 1 subunit alpha): marker, IEP PMID:35799735
- KDR (kinase insert domain receptor): marker, IEP PMID:23411880
- NOS3 (nitric oxide synthase 3): implicated, IAGP PMID:15333482
- EPO (erythropoietin): marker, IEP PMID:20664492
- MIR210 (microRNA 210): marker, IEP PMID:35799735
- CLU (clusterin): marker, IEP PMID:23568601
- APOH (apolipoprotein H): marker, IEP PMID:16080911
- FGF2 (fibroblast growth factor 2): marker, IEP PMID:17505145
- VEGFA (vascular endothelial growth factor A): marker, IEP PMID:23411880; IEP PMID:17505145; IEP PMID:35799735

Disease: macular retinal edema
Fluid accumulation in the outer layer of the MACULA LUTEA that results from intraocular or systemic insults. It may develop in a diffuse pattern where the macula appears thickened or it may acquire the characteristic petaloid appearance referred to as cystoid macular edema. Although macular edema may be associated with various underlying conditions, it is most commonly seen following intraocular surgery, venous occlusive disease, DIABETIC RETINOPATHY, and posterior segment inflammatory disease. (From Survey of Ophthalmology 2004; 49(5) 470-90)
Identifier: DOID:4449
Synonyms: Central Retinal Edema, Cystoid; Irvine Gass Syndrome; macular edema; macular oedema; macular retinal oedema
Parent terms: is a macular degeneration; is a retinal edema
